Set: DnaJ domain
Species: Homo sapiens
Database: Harmonizome dataset InterPro Predicted Protein Domain Annotations
Link: https://www.ebi.ac.uk/interpro/entry/IPR001623
Set type: protein domain
Association: protein-protein domain associations by sequence similarity to domain signatures
Measurement: association by computational motif search

Genes (50):
- DNAJA1 (DnaJ heat shock protein family (Hsp40) member A1)
- DNAJA2 (DnaJ heat shock protein family (Hsp40) member A2)
- DNAJA3 (DnaJ heat shock protein family (Hsp40) member A3)
- DNAJA4 (DnaJ heat shock protein family (Hsp40) member A4)
- DNAJB1 (DnaJ heat shock protein family (Hsp40) member B1)
- DNAJB11 (DnaJ heat shock protein family (Hsp40) member B11)
- DNAJB12 (DnaJ heat shock protein family (Hsp40) member B12)
- DNAJB13 (DnaJ heat shock protein family (Hsp40) member B13)
- DNAJB14 (DnaJ heat shock protein family (Hsp40) member B14)
- DNAJB2 (DnaJ heat shock protein family (Hsp40) member B2)
- DNAJB3P (DnaJ heat shock protein family (Hsp40) member B3, pseudogene)
- DNAJB4 (DnaJ heat shock protein family (Hsp40) member B4)
- DNAJB5 (DnaJ heat shock protein family (Hsp40) member B5)
- DNAJB6 (DnaJ heat shock protein family (Hsp40) member B6)
- DNAJB7 (DnaJ heat shock protein family (Hsp40) member B7)
- DNAJB8 (DnaJ heat shock protein family (Hsp40) member B8)
- DNAJB9 (DnaJ heat shock protein family (Hsp40) member B9)
- DNAJC1 (DnaJ heat shock protein family (Hsp40) member C1)
- DNAJC10 (DnaJ heat shock protein family (Hsp40) member C10)
- DNAJC11 (DnaJ heat shock protein family (Hsp40) member C11)
- DNAJC12 (DnaJ heat shock protein family (Hsp40) member C12)
- DNAJC13 (DnaJ heat shock protein family (Hsp40) member C13)
- DNAJC14 (DnaJ heat shock protein family (Hsp40) member C14)
- DNAJC15 (DnaJ heat shock protein family (Hsp40) member C15)
- DNAJC16 (DnaJ heat shock protein family (Hsp40) member C16)
- DNAJC17 (DnaJ heat shock protein family (Hsp40) member C17)
- DNAJC18 (DnaJ heat shock protein family (Hsp40) member C18)
- DNAJC19 (DnaJ heat shock protein family (Hsp40) member C19)
- DNAJC2 (DnaJ heat shock protein family (Hsp40) member C2)
- DNAJC21 (DnaJ heat shock protein family (Hsp40) member C21)
- DNAJC22 (DnaJ heat shock protein family (Hsp40) member C22)
- DNAJC24 (DnaJ heat shock protein family (Hsp40) member C24)
- DNAJC25 (DnaJ heat shock protein family (Hsp40) member C25)
- DNAJC27 (DnaJ heat shock protein family (Hsp40) member C27)
- DNAJC28 (DnaJ heat shock protein family (Hsp40) member C28)
- DNAJC3 (DnaJ heat shock protein family (Hsp40) member C3)
- DNAJC30 (DnaJ heat shock protein family (Hsp40) member C30)
- DNAJC4 (DnaJ heat shock protein family (Hsp40) member C4)
- DNAJC5 (DnaJ heat shock protein family (Hsp40) member C5)
- DNAJC5B (DnaJ heat shock protein family (Hsp40) member C5 beta)
- DNAJC5G (DnaJ heat shock protein family (Hsp40) member C5 gamma)
- DNAJC6 (DnaJ heat shock protein family (Hsp40) member C6)
- DNAJC7 (DnaJ heat shock protein family (Hsp40) member C7)
- DNAJC8 (DnaJ heat shock protein family (Hsp40) member C8)
- DNAJC9 (DnaJ heat shock protein family (Hsp40) member C9)
- GAK (cyclin G associated kinase)
- HSCB (HscB mitochondrial iron-sulfur cluster cochaperone)
- SACS (sacsin molecular chaperone)
- SEC63 (SEC63 protein translocation regulator)
- SLC8A1 (solute carrier family 8 member A1)
